PANK4 (Homo sapiens): relations recorded in curated interaction databases

PANK4 interacts with ACTR2 (BioGRID) [PMID 22863883]; AGBL4 (BioGRID) [PMID 33961781]; AIFM1 (BioGRID) [PMID 33961781]; ANTXR1 (BioGRID) [PMID 34285210]; AQP3 (BioGRID) [PMID 33961781]; ARHGAP24 (BioGRID) [PMID 36168627]; BAG1 (BioGRID) [PMID 22863883]; BAP1 (BioGRID) [PMID 35446349]; BCL2L14 (IntAct/BioGRID) [PMID 30833792]; BRD1 (BioGRID) [PMID 31753913]; C9orf78 (BioGRID) [PMID 35241646]; CCNF (BioGRID) [PMID 36114006]; CDK20 (BioGRID) [PMID 18508765]; CIT (BioGRID) [PMID 31586073]; CLDN10 (BioGRID) [PMID 33961781]; CLEC16A (BioGRID) [PMID 36538041]; CLEC2B (BioGRID) [PMID 33961781]; CUL3 (BioGRID) [PMID 35563538]; DHFR2 (BioGRID) [PMID 34079125]; DNAJA1 (BioGRID) [PMID 33957083]; DNAJC7 (BioGRID) [PMID 33957083]; EEF2K (BioGRID) [PMID 22863883]; EFL1 (BioGRID) [PMID 22863883]; EGFR (BioGRID) [PMID 24797263]; EGLN3 (BioGRID) [PMID 26972000].
PANK4 interacts with EP300 (BioGRID) [PMID 33742100]; FKBP8 (BioGRID) [PMID 32877691]; FOXA3 (IntAct/BioGRID) [PMID 25609649]; FPR1 (BioGRID) [PMID 33961781]; GMIP (BioGRID) [PMID 35831314]; GZMH (BioGRID) [PMID 33961781]; H1-1 (IntAct/BioGRID) [PMID 30021884]; HAX1 (BioGRID) [PMID 32877691]; HNRNPL (BioGRID) [PMID 28611215]; HSPB1 (BioGRID) [PMID 30669930]; IFT56 (BioGRID) [PMID 33961781]; INF2 (BioGRID) [PMID 33961781]; KIFBP (BioGRID) [PMID 22863883]; KLRB1 (BioGRID) [PMID 33961781]; LY86 (BioGRID) [PMID 33961781]; LYPD4 (IntAct/BioGRID) [PMID 28514442, 33961781]; MAP2K2 (BioGRID) [PMID 33961781]; MAPT (IntAct) [PMID 35063084]; MFSD4A (BioGRID) [PMID 33961781]; NPAS1 (BioGRID) [PMID 33961781]; NSUN2 (BioGRID) [PMID 22863883]; NTRK1 (BioGRID) [PMID 25921289]; OSGEP (BioGRID) [PMID 22863883]; PDAP1 (BioGRID) [PMID 35831314]; PEA15 (IntAct/HPRD) [PMID 16169070].
PANK4 interacts with PLEKHA4 (BioGRID) [PMID 31091453]; PRDX2 (BioGRID) [PMID 33961781]; PRKN (BioGRID) [PMID 35256949, 35509820]; PTPN6 (BioGRID) [PMID 22939629]; RAB1B (BioGRID) [PMID 35271311]; RANGAP1 (BioGRID) [PMID 22863883]; RMC1 (BioGRID) [PMID 22939629]; SAE1 (BioGRID) [PMID 22863883]; TERF2IP (BioGRID) [PMID 22863883]; TP53RK (BioGRID) [PMID 22863883]; TPD52L2 (BioGRID) [PMID 22863883]; TRIM66 (BioGRID) [PMID 31753913]; TRIM67 (BioGRID) [PMID 36215168]; UBE3C (BioGRID) [PMID 22863883]; UFL1 (BioGRID) [PMID 32807901]; UFM1 (BioGRID) [PMID 22863883]; UNC93B1 (IntAct/BioGRID) [PMID 30833792]; ZHX1-C8orf76 (BioGRID) [PMID 33961781]; ZRANB1 (BioGRID) [PMID 35944360].